Organism: Homo sapiens
Source: Enrichr library GO Biological Process 2026
Set type: genes annotated to a Gene Ontology biological process
Resource: http://www.geneontology.org/

Genes (52):
USP26, N4BP1, EIF3H, MAP1A, WAC, PSME3IP1, USP9X, HSP90AB1, AQP11, KLHL40, TTC36, BAG5, STK33, USP7, GIPC1, HFE, BAG6, USP5, USP38, USP25, NOP53, SVIP, RYBP, TRIM39, PARK7,
RPL11, LAMP3, OGT, CSNK2A1, OPHN1, SGTA, CCAR2, MARCHF7, CAMLG, ALAD, PRKCG, CBX4, FHIT, UCHL5, TAF9, PSMF1, CSNK2B, DDRGK1, F8A1, GABARAPL2, USP14, PHF20L1, UBXN1, PANO1, UBXN2A,
CSNK2A2, TLK2

Gene list: Negative Regulation of Proteasomal Protein Catabolic Process (GO:1901799)
